Phenotype: resistance to chemicals: decreased (spermine)
Species: Saccharomyces cerevisiae S288C
Database: Saccharomyces Genome Database phenotype annotations
Parent terms: is a resistance to chemicals: decreased

Genes whose perturbation gives this phenotype (209):
- YKE2: null, systematic mutation set PMID:21724935
- YNL296W: null, systematic mutation set PMID:21724935
- RPL22A: null, systematic mutation set PMID:21724935
- VAM7: null, systematic mutation set PMID:21724935
- VMA22: null, systematic mutation set PMID:21724935
- KCS1: null, systematic mutation set PMID:21724935
- ADK1: null, systematic mutation set PMID:21724935
- RAM1: null, systematic mutation set PMID:21724935
- AKR1: null, systematic mutation set PMID:21724935
- ARO7: null, systematic mutation set PMID:21724935
- SNX4: null, systematic mutation set PMID:21724935
- COG7: null, systematic mutation set PMID:21724935
- RPA49: null, systematic mutation set PMID:21724935
- THP1: null, systematic mutation set PMID:21724935
- DEF1: null, systematic mutation set PMID:21724935
- CUB1: null, systematic mutation set PMID:21724935
- RPS0B: null, systematic mutation set PMID:21724935
- VPS21: null, systematic mutation set PMID:21724935
- RPL39: null, systematic mutation set PMID:21724935
- AGP2: overexpression, classical genetics, overexpression decreases resistance to spermine cytotoxicity PMID:15855155
- PHO85 (cyclin-dependent serine/threonine-protein kinase PHO85): null, systematic mutation set PMID:21724935
- NAM2: null, systematic mutation set PMID:21724935
- MRPL51: null, systematic mutation set PMID:21724935
- SLC1: null, systematic mutation set PMID:21724935
- YPR099C: null, systematic mutation set PMID:21724935
- OAR1: null, systematic mutation set PMID:21724935
- RPB4: null, systematic mutation set PMID:21724935
- YGL218W: null, systematic mutation set PMID:21724935
- PIF1: null, systematic mutation set PMID:21724935
- RTT106: null, systematic mutation set PMID:21724935
- RSM19: null, systematic mutation set PMID:21724935
- JIP4: null, systematic mutation set PMID:21724935
- CTF8: null, systematic mutation set PMID:21724935
- VMA4: null, systematic mutation set PMID:21724935
- RTS1: null, systematic mutation set PMID:21724935
- ILM1: null, systematic mutation set PMID:21724935
- SYS1: null, systematic mutation set PMID:21724935
- WHI3: null, systematic mutation set PMID:21724935
- SHP1: null, systematic mutation set PMID:21724935
- NPL3: null, systematic mutation set PMID:21724935
- TPO2: null, classical genetics, magnesium-limited synthetic medium PMID:11171066
- PEP7: null, systematic mutation set PMID:21724935
- SAT4: null, systematic mutation set PMID:21724935
- TPO4: null, classical genetics, magnesium-limited synthetic medium PMID:11171066
- VPS1: null, systematic mutation set PMID:21724935
- TIF3: null, systematic mutation set PMID:21724935
- TLG2 (t-SNARE syntaxin TLG2): null, systematic mutation set PMID:21724935
- MSY1: null, systematic mutation set PMID:21724935
- ADA2: null, systematic mutation set PMID:21724935
- TPO1: null, classical genetics, magnesium-limited synthetic medium PMID:9920864; null, classical genetics, magnesium-limited synthetic medium PMID:11171066
- SGF29: null, systematic mutation set PMID:21724935
- YPL261C: null, systematic mutation set PMID:21724935
- EST1: null, systematic mutation set PMID:21724935
- MDM34: null, systematic mutation set PMID:21724935
- BEM1: null, systematic mutation set PMID:21724935
- PAP2: null, systematic mutation set PMID:21724935
- RGP1: null, systematic mutation set PMID:21724935
- MEH1: null, systematic mutation set PMID:21724935
- MED1: null, systematic mutation set PMID:21724935
- RSC2: null, systematic mutation set PMID:21724935
- LOA1: null, systematic mutation set PMID:21724935
- RIC1 (Ric1p): null, systematic mutation set PMID:21724935
- HTL1: null, systematic mutation set PMID:21724935
- ARL1: null, systematic mutation set PMID:21724935
- VPS16: null, systematic mutation set PMID:21724935
- SPT7: null, systematic mutation set PMID:21724935
- RCK2: null, systematic mutation set PMID:21724935
- YAF9: null, systematic mutation set PMID:21724935
- VPS41: null, systematic mutation set PMID:21724935
- RTF1 (RNA polymerase-associated protein): null, systematic mutation set PMID:21724935
- YAP1: null, classical genetics PMID:21148207
- BUD25: null, systematic mutation set PMID:21724935
- ERG3: null, systematic mutation set PMID:21724935
- TAF14: null, systematic mutation set PMID:21724935
- GON7: null, systematic mutation set PMID:21724935
- ASF1: null, systematic mutation set PMID:21724935
- TRS65: null, systematic mutation set PMID:21724935
- YGR237C: null, systematic mutation set PMID:21724935
- DST1: null, systematic mutation set PMID:21724935
- VPS15: null, systematic mutation set PMID:21724935
- PAF1: null, systematic mutation set PMID:21724935
- SWC5: null, systematic mutation set PMID:21724935
- ATG20: null, systematic mutation set PMID:21724935
- MRS2: null, systematic mutation set PMID:21724935
- VPS72: null, systematic mutation set PMID:21724935
- CSF1: null, systematic mutation set PMID:21724935
- EST2: null, systematic mutation set PMID:21724935
- CTF4: null, systematic mutation set PMID:21724935
- TRS85 (Trs85p): null, systematic mutation set PMID:21724935
- AFG3: null, systematic mutation set PMID:21724935
- GCN5: null, systematic mutation set PMID:21724935
- IRA2: null, systematic mutation set PMID:21724935
- SAP155: null, systematic mutation set PMID:21724935
- RPB9 (DNA-directed RNA polymerase II core subunit RPB9): null, systematic mutation set PMID:21724935
- RAD50: null, systematic mutation set PMID:21724935
- DUF1: null, systematic mutation set PMID:21724935
- RUD3: null, systematic mutation set PMID:21724935
- GIS4: null, systematic mutation set PMID:21724935
- SNC2: null, systematic mutation set PMID:21724935
- VPS34 (phosphatidylinositol 3-kinase VPS34): null, systematic mutation set PMID:21724935
- QDR2: null, classical genetics PMID:21148207
- BMH2 (14-3-3 family protein BMH2): null, systematic mutation set PMID:21724935
- ERG5: null, systematic mutation set PMID:21724935
- YMR031W-A: null, systematic mutation set PMID:21724935
- VPS51: null, systematic mutation set PMID:21724935
- CYC8: null, systematic mutation set PMID:21724935
- YPT6: null, systematic mutation set PMID:21724935
- BDF1: null, systematic mutation set PMID:21724935
- ARP6: null, systematic mutation set PMID:21724935
- OPT2: null, classical genetics PMID:19767828; null, systematic mutation set PMID:21724935
- ERG2: null, systematic mutation set PMID:21724935
- CTF18: null, systematic mutation set PMID:21724935
- DHH1: null, systematic mutation set PMID:21724935
- LDB7: null, systematic mutation set PMID:21724935
- DIA2: null, systematic mutation set PMID:21724935
- COG6: null, systematic mutation set PMID:21724935
- SIT4: null, systematic mutation set PMID:21724935
- ERG6: null, systematic mutation set PMID:21724935
- VPH2: null, systematic mutation set PMID:21724935
- SWC3: null, systematic mutation set PMID:21724935
- GIS2: null, systematic mutation set PMID:21724935
- RSC1: null, systematic mutation set PMID:21724935
- COG5: null, systematic mutation set PMID:21724935
- GOS1: null, systematic mutation set PMID:21724935
- MAY24: null, systematic mutation set PMID:21724935
- SOH1: null, systematic mutation set PMID:21724935
- ERV14: null, systematic mutation set PMID:21724935
- SWI6: null, systematic mutation set PMID:21724935
- YJR018W: null, systematic mutation set PMID:21724935
- YDL118W: null, systematic mutation set PMID:21724935
- RPL31A: null, systematic mutation set PMID:21724935
- VPS61 (Dubious open reading frame; unlikely to encode a functional protein, based on available experimental and comparative sequence data; not conserved in closely related Saccharomyces species; 4% of ORF overlaps the verified gene RGP1; deletion causes a vacuolar protein sorting defect): null, systematic mutation set PMID:21724935
- RED1: null, systematic mutation set PMID:21724935
- NPL6: null, systematic mutation set PMID:21724935
- VPS29: null, systematic mutation set PMID:21724935
- ARV1: null, systematic mutation set PMID:21724935
- COG8: null, systematic mutation set PMID:21724935
- SRB5: null, systematic mutation set PMID:21724935
- PHO86: null, systematic mutation set PMID:21724935
- YDJ1: null, systematic mutation set PMID:21724935
- VPS63: null, systematic mutation set PMID:21724935
- PTC1: null, classical genetics PMID:16956380; null, systematic mutation set PMID:21724935
- CSE2: null, systematic mutation set PMID:21724935
- VAM3: null, systematic mutation set PMID:21724935
- YVH1 (tyrosine protein phosphatase YVH1): null, systematic mutation set PMID:21724935
- VID22: null, systematic mutation set PMID:21724935
- KRE28: null, systematic mutation set PMID:21724935
- VPS54: null, systematic mutation set PMID:21724935
- NGG1: null, systematic mutation set PMID:21724935
- MRE11: null, systematic mutation set PMID:21724935
- HAL5 (protein kinase HAL5): null, systematic mutation set PMID:21724935
- PTK2 (protein kinase PTK2): null, classical genetics PMID:38567956
- VPS52: null, systematic mutation set PMID:21724935
- SPT20: null, systematic mutation set PMID:21724935
- EST3: null, systematic mutation set PMID:21724935
- LST7: null, systematic mutation set PMID:21724935
- VPS35: null, systematic mutation set PMID:21724935
- VPH1: null, systematic mutation set PMID:21724935
- SWI3: null, systematic mutation set PMID:21724935
- REF2 (RNA-processing protein REF2): null, systematic mutation set PMID:21724935
- ARF1: null, systematic mutation set PMID:21724935
- PEP5 (tethering complex subunit PEP5): null, systematic mutation set PMID:21724935
- NPT1: null, systematic mutation set PMID:21724935
- OST3: null, systematic mutation set PMID:21724935
- NHX1: null, systematic mutation set PMID:21724935
- PEP12: null, systematic mutation set PMID:21724935
- TRK1: null, systematic mutation set PMID:21724935
- PEP3: null, systematic mutation set PMID:21724935
- MED2: null, systematic mutation set PMID:21724935
- SSN3 (cyclin-dependent serine/threonine protein kinase SSN3): null, systematic mutation set PMID:21724935
- VAM6: null, systematic mutation set PMID:21724935
- CAX4: null, systematic mutation set PMID:21724935
- XRS2: null, systematic mutation set PMID:21724935
- YJL175W: null, systematic mutation set PMID:21724935
- LEA1: null, systematic mutation set PMID:21724935
- MRT4: null, systematic mutation set PMID:21724935
- CTK2: null, systematic mutation set PMID:21724935
- SEC22: null, systematic mutation set PMID:21724935
- HPR1: null, systematic mutation set PMID:21724935
- COX16: null, systematic mutation set PMID:21724935
- SSE1: null, systematic mutation set PMID:21724935
- HTZ1: null, systematic mutation set PMID:21724935
- RCY1: null, systematic mutation set PMID:21724935
- QDR3: null, classical genetics PMID:21148207
- MCH5: null, systematic mutation set PMID:21724935
- REG1: null, systematic mutation set PMID:21724935
- ORM2: null, systematic mutation set PMID:21724935
- APQ12: null, systematic mutation set PMID:21724935
- LSM1: null, systematic mutation set PMID:21724935
- TUP1: null, systematic mutation set PMID:21724935
- PEP8: null, systematic mutation set PMID:21724935
- MFA2: null, systematic mutation set PMID:21724935
- MNN10: null, systematic mutation set PMID:21724935
- BMH1: null, systematic mutation set PMID:21724935; null, classical genetics PMID:22484491
- YLR374C: null, systematic mutation set PMID:21724935
- FYV6: null, systematic mutation set PMID:21724935
- MTC4: null, systematic mutation set PMID:21724935
- GCS1: null, systematic mutation set PMID:21724935
- CDC40: null, systematic mutation set PMID:21724935
- RNR1: null, systematic mutation set PMID:21724935
- VPS65: null, systematic mutation set PMID:21724935
- RPL42A: null, systematic mutation set PMID:21724935
- TPO3: null, classical genetics, magnesium-limited synthetic medium PMID:11171066
- SNT309: null, systematic mutation set PMID:21724935
- VPS71: null, systematic mutation set PMID:21724935
- BFR1: null, systematic mutation set PMID:21724935
- SCP160: null, systematic mutation set PMID:21724935
- PIG1 (protein phosphatase regulator PIG1): null, systematic mutation set PMID:21724935
- YDR417C: null, systematic mutation set PMID:21724935
